# pericentric heterochromatin formation

Organism: Aspergillus nidulans FGSC A4
Source: Gene Ontology annotations
Aspect: biological process
Evidence codes: IBA biological aspect of ancestor; IEA electronic annotation

The compaction of chromatin located adjacent to the CENP-A rich centromere 'central core' and characterized by methylation of histone H3K9, into heterochromatin, resulting in the repression of transcription at pericentric DNA.

Genes annotated directly (1):
- AN1226: involved in, IBA

Genes annotated directly: involved in, IEA (4):
AN10449, aof2, hdaA, pob3

Further genes annotated to more specific terms (1):
ANIA_01635

Identifier: GO:0031508
Synonyms: centromere chromatin silencing; centromeric heterochromatin biosynthesis; centromeric heterochromatin formation; centromeric silencing; chromatin silencing at centromere; heterochromatic silencing at centromere
Parent terms: is a constitutive heterochromatin formation
Child terms with annotated genes: siRNA-mediated pericentric heterochromatin formation (1)
